# 12588891-Figure3

Organism: Homo sapiens
Source: Enrichr library GeneSigDB
Set type: gene signatures transcribed from tables of published papers
Resource: https://pubmed.ncbi.nlm.nih.gov/22110038/

Genes (14):
CD19, CD22, CD52, ELF1, EVI2B, FER, GATA3, ID3, IL1R2, KMT2A, LAPTM5, PRAME, PTPN7, TIMP1

Study: PMID:12588891
